GO term: lamin binding
Species: Drosophila melanogaster
Database: Gene Ontology annotations
Description: Binding to lamin; any of a group of intermediate-filament proteins that form the fibrous matrix on the inner surface of the nuclear envelope.
Identifier: GO:0005521
Parent terms: is a protein binding
Aspect: molecular function
Evidence codes: IDA direct assay; IPI physical interaction

Genes annotated directly (3):
- LBR (Lamin B receptor): enables, IPI with Lam PMID:15054108
- Topors (Topoisomerase I-interacting protein): enables, IDA PMID:16209949
- wash (washout): enables, IPI with Lam PMID:25754639; IDA (has input Lam; part of nuclear inner membrane organization) PMID:32503943
